# GO0042487 regulation of odontogenesis of dentin containing tooth

Organism: Homo sapiens
Source: miEAA, miRWalk GO mature

microRNAs (26):
hsa-let-7a-5p hsa-let-7b-5p hsa-let-7c-5p hsa-let-7d hsa-let-7d-5p hsa-miR-103a-3p hsa-miR-107 hsa-miR-125b-5p hsa-miR-130a-3p hsa-miR-130b-3p hsa-miR-154-5p hsa-miR-16-5p hsa-miR-18a-5p hsa-miR-192-5p hsa-miR-215-5p hsa-miR-221-3p hsa-miR-222-3p hsa-miR-26b-5p hsa-miR-296-3p hsa-miR-29a-3p hsa-miR-29c-3p hsa-miR-335-5p hsa-miR-374a-5p hsa-miR-425-5p hsa-miR-519a-3p
hsa-miR-98-5p
